Organism: Homo sapiens
Source: Harmonizome dataset BioGPS Cell Line Gene Expression Profiles (part 2 of 2)
Set type: cell line
Association: gene-cell line associations by differential expression of gene across cell lines
Measurement: gene expression by microarray

High expression, continued:
C5AR1, CUL1, MED13L, BCAT2, PLA2G4C, NFRKB, AFF2, NDUFA2, STK4, ZNF428, NDUFV2, KCNJ5, MEP1B, EML3, CCDC87, REX1BD, OXLD1, TUFM, SPATA6, NAP1L1, STRADA, DMWD, TOP2B, MYD88, OSBPL7,
PTPRN, CNGA3, HNF4A, TRMT61A, PDC, RECQL5, BCL9, PDHX, TARBP1, GLRX3, SAMSN1, ACADVL, DDX41, LRPPRC, ZNF814, GRIA1, PON1, DZIP3, MAN2A2, ICAM1, NAP1L4, RAC2, GAK, TF, RNF4,
LYL1, HPS6, MRE11, PAICS, CCL5, FAAP24, ZC3H7A, PHLPP2, JUNB, IFT74, PDCD4, TRIM14, MINK1, TRMT11, AGER, TMC7, SLC43A1, KLRF1, IDI2-AS1, SRSF10, TRMT9B, ONECUT2, PTGER3, CMAHP, C22orf31,
CTC1, CPA2, CHN2, ADIRF, PTPN7, CCDC69, XDH, RAI2, FMNL1, LAPTM5, ACTL8, HSPB6, SH3TC1, CCR1, FAM107A, FXYD2, SYK, OVOL2, ZNF222, MICU1, FGB, HTR2A, ASPN, CTSH, GRAMD1B,
DHX57, CA4, SNRPD1, INSL4, PHF2, ZCCHC4, STMN1, CCDC51, STS, BCL2L11, GATC, CCL13, TMEM39B, CAPZA1, SLC7A9, FBXL12, FGGY, AFG3L2, SRSF5, PPP2R2B, AHSA1, IRF1, SESN1, DHX32, C2CD2L,
OR7E37P, RTRAF, OGFR, GFOD2, STEEP1, HUWE1, FLJ21369, PDE4C, HDAC3, POLR1B, SUCLG1, RIPK2, MGAT4A, LOC155060, PIH1D1, CKS2, SLC25A42, MRPS34, CLCN7, MYOC, ZHX2, CLCN5, HLA-G, PRR14, NOL10,
SLC25A15, BLM, ZNF665, PMVK, TAOK2, ZNF674, PPP6R2, PXMP2, GTF3A, HIVEP1, ZNF749, TMSB4Y, BAP1, LILRB2, PTBP2, RPP30, TLR1, GTPBP1, POLI, TAF9, IMPG2, AKR1A1, PLCD1, CYP2E1, PRPF39,
IMMT, HMBS, AGO1, PPP1R9A, LHFPL2, IL1RAPL2, SACK1E, AGTPBP1, TRAK1, TSPYL2, CTCF, PYGM, POLE, SPAG7, FOXJ1, MLXIPL, MAGEB4, CD68, SYF2, BRWD1, LPCAT4, RPL23AP7, CBLL1, GAPDHS, FBXO4,
HMX1, CASKIN2, RPL37A, SDHAP1, GRAP2, TCP10L, SLC25A37, PRPF6, DUT, SBNO1, VDR, AMBRA1, PMS2P5, FAM224A, OFD1, TBX1, SUSD4, MUC3B, PARPBP, POLR1E, GABARAPL2, POLD1, KLRC4, ARHGEF10L, PBOV1,
MAB21L2, OXR1, PARP1, MTREX, PTTG3P, SDHAF3, E2F5, FABP4, NIPSNAP1, ZC3H7B, INE1, XYLT2, TATDN2, B3GALT1, PASK, GABBR2, PTCRA, PMPCA, ZNF160, LIMD1, EIPR1, FUBP1, CSNK1E, RUVBL1, SLC22A11,
ACTR1B, TNNI3, METAP2, CCDC144A, LIN28A, JAK3, KCNJ1, MAP2K1, ANAPC10, ERAP1, SIRT3, HPRT1, IPCEF1, PRR11, CHD4, PDLIM3, NACA, ZNF835, DNAJC28, RADX, LAIR1, CXCR4, REC8, MAPK10, MMP8,
LCK, NPY, RXRG, PTCD2, NCKAP1L, FLI1, ELMO1, OAS2, WNT16, CEACAM5, BPIFA1, RUNX1-IT1, HMGN5, COX7C, ADAM29, PIERCE1, HNRNPD, TANK, CELA3B, MTR, CDK10, MACIR, ZBTB1, NCOA3, HNRNPA1,
ASAH1, SHQ1, SLCO2B1, RGS12, KCNK5, MUC5AC, ZNF334, NUBP1, UROS, HNRNPL, KATNIP, YTHDC1, GABRR1, ZBTB39, NENF, PPCS, CIRSR, SRM, MATK, XPO6, MADCAM1

Low expression (1943):
WNT4, REG1CP, CDK2AP1, POGK, HAND2-AS1, SCUBE3, P2RX6, COX6A2, ERCC4, CD59, CDHR2, QDPR, GP9, RBFOX1, MYF6, SPAG11A, DOC2A, LMTK2, TRIM25, LIMS3, TSN, MYBPH, PEX11B, MMP7, CGA,
PLEKHH3, CLCNKB, GRIK4, ASCL2, LINC00474, RHOC, HRC, MS4A6A, SCN8A, MYL2, IKZF4, ZAP70, ATOH1, CRYGA, SLC35B1, CPB1, HAS1, CXCL9, SDCBP, BCL7B, PRL, GJB5, MARCHF5, TBX19, SOX18,
TMEM151B, CPNE3, GPR52, TREM2, ATP12A, CCT8L2, TLR8, GZMH, RSPH14, PLCB3, CCR2, PGLYRP1, ZMPSTE24, UBE2E3, GATA1, INSIG2, PAF1, TMEM43, CATSPERB, SNRNP35, SF3B4, ODF1, TM9SF2, TPO, DPP6,
TMLHE, DOT1L, TREX2, SPIN2A, KLHL11, CST5, BMX, STK32B, NPL, OR12D3, PRKAR1A, CCND2, EPHX1, AMHR2, TSNAXIP1, LOC100130741, KRT9, ABCG4, OPRD1, SAA4, BAIAP3, NCR3, ABHD10, TAS2R13, EPB41L5,
GABRP, CXCR3, KRT19P2, HAPLN2, KRT16, FUT1, FOXO3, H3C11, CDK18, ANXA13, KCNJ4, KCND1, ZBED2, TAAR3P, C1orf21, FBP2, RNF11, SMG8, HSP90B1, FOXN2, AMH, GGT5, CHRNB4, EMCN, REN,
FLT3, KCNG2, TMED7, SLC7A2, H3-4, SFXN3, DPEP2, DEFA4, F2, PLCH2, EPHX3, TMED2, ZKSCAN7, IGLJ3, NFU1, ATMIN, HSPA13, AP2M1, PLPPR3, MEP1A, ZBTB7C, CCDC170, FABP3, SIX1, MIS12,
MALL, LOC100286895, GPX2, ACKR1, TCN2, FAM168B, KRT36, GPA33, TOR1AIP1, NPPC, POMGNT1, CPOX, MCM9, OR51E2, CANT1, CHRM2, REPS2, VCPIP1, FAM215A, ATAD5, NDNF, DHRS7, DGKQ, KRT5, TNFSF8,
PIWIL2, PYCR3, OR6A2, MVB12B, UBQLN3, TSPYL4, GPRASP3, EGFL6, AQR, PLIN1, TGIF1, ZNF500, BCL2L14, PRDM8, SP4, BATF3, DACT1, DAP, SLC6A9, PCDHB1, PSORS1C2, TP53BP2, LOC100506571, SLC17A1, MMADHC,
ADGRE1, CXXC4, KIF13A, TFG, HPN, VEZF1, ITPKA, MYH7B, KIR2DS2, CD164, SLC9D1, NOS2, KIF25, SULT4A1, SCRG1, UGDH, ARHGEF4, APOBR, ENTPD7, KCNE1, CCDC82, SMG6, SHH, SLC7A4, RFX1,
TM9SF1, NMNAT2, BMP6, FUT2, HTR3B, TNF, CNN1, NAA11, LAMP1, RBM42, GUCY1A1, MAPK1, INPP5J, PPP1R12B, CDA, MC4R, NAXD, GALR2, BCAS2, C19orf73, SUPT4H1, FAM184A, ADPRM, NDRG4, BCAP31,
CLEC11A, FTCD, KLK7, VSTM4, KRT34, IVD, EDN2, SLC12A5, ESYT1, TPM3, TADA3, FGL1, ZSCAN2, ADRA1B, KRT13, BICD2, PRM2, BTN1A1, HEBP2, THSD4, CYP2R1, KCNIP1, CTSA, VN1R1, LEPROT,
HCRT, HIPK1, NPBWR2, PEX13, TM2D3, KRT37, FOLR1, CD63, KIR2DL3, CORO2B, CLDN6, SMAD9, CUL4B, CCR10, FBXO28, UNC5B, TLR4, OPN1SW, KCNK10, OCRL, CORO1C, NTSR1, ATP6V0A2, CTR9, ZBTB44,
GRM6, IFRD1, IFI27, LY6G5C, PPY, ATP6V0E2, ATP6V1D, APOBEC3F, USP2, CALU, IFIT5, LIMS1, DNASE1L2, ASMTL-AS1, TBC1D15, GHSR, PLEKHF1, CHRM5, SHC1, CYFIP1, CACNA1F, LINC01587, SLC7A10, OMP, CLDN11,
CCDC30, SERPINB5, SERPINF2, KLHL29, SPATS2L, ALX3, SLC25A44, PIGK, ST8SIA5, B3GNT2, CSNK1D, OAZ3, SAYSD1, SLC31A1, FAF2, FER1L4, TXLNA, BUD23, OR52A1, OR1G1, TSKU, UBE3C, KLHDC10, CAMK2B, TMEM121,
SLC45A2, SLC12A6, FBXL5, OS9, APCS, PDSS2, P3H3, ZWILCH, HSD17B2, PTTG1IP, ADRA2B, VPS45, RALGAPB, SLC24A1, BAG3, SLC5A1, TPPP3, ARHGAP28, KIFBP, MAT1A, TRIM17, DPY19L4, CPD, GFPT1, KDELR1,
WNT11, BFAR, MARCHF3, H1-10, SERPINA7, COBL, ADORA1, DCTN4, HMGN3, ZZZ3, GDAP1, HTR1F, MAGED2, PSMD12, ACTN1, PROZ, CREB3L2, HEXA, ACKR5, TMEM140, RAB5B, RNF185, TMEM106B, KCNMB3, TSPO2,
ITGB2, ANXA5, YWHAB, PDCD1, CRNN, STAT2, AKT2, MTNR1B, FCN3, ISLR, TWF1, ARID3A, KPNA4, CSDC2, KCNJ2, BOLA1, AHNAK, TRPV5, RC3H2, CCZ1B, KIAA1654, H3C6, OR10C1, LRRC32, SLURP1,
MUC16, DDX18, SIX5, VPS37B, KRT7, PRKCG, TARP, VANGL1, SDHC, TUBB2A, ACSBG2, CYP21A2, NKX2-8, WNT5B, SHROOM2, PDE2A, CBY1, SLC5A4, EPS15L1, APMAP, HIBCH, EIF4ENIF1, CBLN1, E2F2, CDK3,
SAP130, ATP6V0E1, ZBTB35, CEND1, MAB21L1, TCEAL4, NPC1, GNAZ, TRIB3, CKAP4, SPTBN1, RAB36, GHRHR, NCDN, CALML5, GPATCH2L, SEMA6C, GNB3, SCNN1D, FAP, SCP2, TNFRSF10D, GADD45G, CORO1B, ISL1,
POU2F1, UPK1A, CAPRIN1, QSOX1, E2F4, TBL1X, CLDN16, C1orf159, PLA2G2D, VWA7, TAL1, LOC157562, GALE, TNFRSF1B, CEMIP, SLC6A7, PON2, CRY1, DPY19L1P1, ZBTB38, SNTB2, HBEGF, LGALS4, DLG5, MC2R,
PTH1R, MTA2, ENO3, RMND1, AIDA, PRM1, PRMT7, KRT23, SEC61A1, AEBP1, CIDEA, FNDC11, NKG7, CD40LG, CALCOCO2, OGDHL, TRHR, RASL11B, DNASE1, GPR32, RETN, SERPINA6, MPIG6B, KRT2, RAMP2,
FRAS1, TRIM46, LIM2, NMBR, SERPINA5, SLC6A12, GNPDA1, AKAP3, MYH7, KDELR2, ZMYND11, PGP, GPR173, GPR132, MT4, H4C4, CLXN, CNIH4, STK3, CPA3, CETN1, RAB40C, POU5F1P3, FAM90A1, MTCH1,
SDC4, SMPDL3B, LIN7B, SLC17A3, GAS8-AS1, FGF3, CRELD1, MX1, AMOT, SMARCD3, TMBIM6, BAG5, RHBG, B3GAT1, MTMR11, MMP17, TM2D1, PELO, SLC34A1, COMMD10, KLRG1, ZDHHC4, RBP1, S1PR2, FADD,
CETN2, ZSCAN9, GPR157, SLC75A1, BMP15, DOCK1, MICA, CLDN3, RRP9, TAAR5, SERPINB6, MARCHF7, ART3, CASQ2, MAP3K7, ZNF354A, MSRB2, PALS1, PGCKA1, KAZALD1, CFAP74, TRIM66, PPID, HEBP1, TNFRSF1A,
RETREG3, RRAGB, ELK3, HLX, PIP5K1C, PSMC3, ADCYAP1R1, MORC3, NALF2, EIF2B2, CHGB, SPMAP2, COQ10B, CYP1A1, MC5R, DCUN1D1, DSN1, DUSP3, MAP1S, DISC1, CA5BP1, FAIM2, PDK4, DENND5A, SLC7A7,
GPC1, PANX1, EFHD1, NTSR2, DNAH17, ALAS2, DLL3, DNAI1, AJAP1, MED21, ZPBP, LMAN1L, NMUR1, SLAMF8, ATP6AP1, CHIT1, TBL2, POLM, SEC16A, SLC4A3, COA3, ARMCX5, AIRE, DNAJB9, EXOC5,
SLC38A2, PCDH17, TIAM2, SEMA4G, ACSS3, RCN1, HNRNPH2, TSPAN32, IL17RB, MORC4, RAB32, PSEN1, SLC9A6, RNF130, GLT8D2, CEBPA, FXYD6, FGF18, MUC1, CISH, CBL, TP73, RELA, THUMPD1, RDH16,
ITPRID2, UXS1, DNAJC22, CEP131, TMEM185B, B9D2, KLHL28, ATP4B, TPM1, COL19A1, PLEKHA4, RBM8A, WSB2, DNAJB1, UMPS, RAB21, RIN3, PSMC2, ADAP2, KRT3, USP8, MED18, UGT8, PIGZ, CRYBB1,
ZFYVE21, TPK1, RAPGEFL1, FKRP, SLC25A30, CD244, CTSB, POR, AANAT, RAB38, BLVRA, DERA, H3C3, PGAP4, PPCDC, KLHL22, THRB, CRABP2, BAHCC1, TSPYL1, CAB39L, GPR21, OBP2A, CLC, TMEM33,
ATG2A, TUFT1, HS6ST1, ACO1, EDIL3, HSPB1, CEP63, PSMA7, PRPF3, EPPK1, STAM, OR5I1, CACNA2D1, VWF, TOP6BL, SERINC5, NBR2, CHMP3, AGPAT4, SLC18A1, YPEL5, MACF1, PIP4K2C, LIMA1, GPR31,
LIG3, ATG5, NR1I3, CHODL, CYP2F1, EXTL2, CAPN2, COPA, H4C5, FAAP100, ARF1, HERC6, EIF5, DCSTAMP, ARHGEF12, MAFK, TMEM87A, ZNF8, HCFC2, MOSPD1, CST3, EPHB1, CTF1, TEKT2, SH3BP4,
OTUD7B, NAA80, CETP, NEUROG1, AGRP, AMPH, TESMIN, CDC73, ZNF34, TEX13A, KLK12, UBE2H, ELMO3, METRN, TACC2, MOB4, PRG2, YPEL1, NCALD, BEST2, GPR19, TTR, PURA, SPEG, PGAM2,
RDX, YES1, FAH, PLVAP, SLC20A2, TCN1, PRAMEF10, MST1R, PCDHA3, SELENOW, CLCN1, SLC39A2, GZMM, TLX1, ABL1, GPR107, ANXA2, MEPCE, F10, AR, SLC66A3, TRAIP, CHST1, KCNC3, BOK,
RRH, STAU1, CLDN10, DBF4B, TRPM2, GNS, PLPPR1, CYTH4, TAS2R9, ACOX1, UBQLN2, ZNF771, CLDN17, CTNNA1, NR2C2, SPP2, CGRRF1, TBX5, DPP8, SLC25A24, FOXD3, SPP1, DUSP21, EDEM2, MX2,
WBP2, ACTG1, RND1, DUSP1, MRFAP1L1, ZKSCAN1, OLFML2B, HIC1, COL17A1, DIO3, DBN1, KIFAP3, RAB3D, GALNT11, IZUMO4, NYX, DHRS12, STARD13, FADS1, TDRD7, LAPTM4B, P2RY6, ZNF133, HIGD1B, PICK1,
UPK3A, MYL4, HRH2, MRPL41, IFITM3, HSD17B14, CTLA4, SKAP1, HYAL3, ETS1, ABCA3, ATP1B1, SKI, OR2C1, SPART, MED8, SLC25A23, LINC00312, DUSP8, MAGEA3, TMEM164, SCTR, PLA2G1B, SETD4, GMCL1,
RNF2, MUC2, VAMP3, ELAVL1, GMEB1, CBR1, CTBP2, ALDH4A1, SLC9A8, TMEM131, H3C10, OSBPL1A, NRTN, MAST1, FCER1G, FICD, NUDT21, DSCR4, SMURF2, CSNK1A1, KCNE5, DHX29, VCL, GNAI3, AMD1,
TRIP4, TIMP1, OSTM1, YTHDF3, ZBTB32, MSLN, TOR1B, ARMCX3, SLC67A2, EYA2, GUCY2D, CDK20, ITIH3, A4GNT, FUT4, SHOX, CYP11A1, FAT1, DPYS, ACTR1A, ZNF10, HBD, KRTAP1-1, MRM1, CLDN9,
LCT, SCN1B, CAPN7, IFI6, LGALS1, RHD, AVP, SLC52A2, NEUROD4, ATP7B, ZNF510, NRAS, HACD1, CLDN14, AAK1, VPS9D1, H1-3, UFD1, PPM1D, GUCY1A2, GCGR, BSG, PCTP, SH2D2A, PON3,
UBE2W, RAB8B, CACNA1B, C11orf24, APOL6, NPHS2, TMPRSS11D, CCDC91, RPS6KB1, MLC1, EEF1AKMT2, C1QTNF1, PRODH2, P4HA2, SIGLEC1, ST13, PECR, TNNT3, GLP2R, AQP7, ARL1, HSPB2, ZNF302, PSTPIP1, GREM2,
RBP4, PTPN11, RANBP2, RAB6A, P4HB, PHYHIP, RWDD2A, SRBD1, SEC23A, RALB, PCDHB13, PFN2, MED20, DBH, SPOP, IRGC, TNS4, EPHA2, MMP15, MBD5, ARSB, AQP2, BABAM2, LTF, SLC4A1AP,
F9, SEC14L5, PRRX1, BTBD3, PTGDS, MXRA7, PRCC, PYGL, TTTY15, ATP6AP2, MED9, MAGEA4, CDH22, PDE9A, FOXN1, EIF4H, SOCS6, ADAMTS9, GOLPH3, ZNF264, TMEM8B, B3GNT3, NTNG1, CHRNB1, RHBDL1,
TSC22D1, SPI1, DDX56, S100A11, ITGA8, ICAM5, ZNF446, GALNT2, CCN5, DNAJB5, CAST, ARMC8, GALK1, LMX1B, RND3, ZFHX3, RXRA, H2BC4, GDNF, LAMP5, OR3A2, MKS1, TRAPPC3, FKBP9, AP2B1,
CYP2A7, ERBB4, SLC2A4, NMT1, ALX4, MCC, CCDC6, PHYH, ATP6V0D1, ABCF3, HGSNAT, UBE3B, GSN, GRIK3, BNIP3, GABRA4, DNAJC17, SERPINC1, MRM2, CYP20A1, AOC2, HABP2, WDR37, ART1, LRPAP1,
TXLNG, LAMA3, ADRA2A, BZW1, DRC3, KIR3DL1, EXT2, USP18, RCN2, UBOX5, AREL1, GNG10, KIR2DS5, NME7, TFE3, TM9SF3, APP, SEMA4F, RAI14, CACFD1, CYP3A7, NLRP1, SOAT2, SLC16A2, MRPL9,
CD9, INHBC, STAT1, UBXN4, FHL5, PLD3, HINFP, SELP, PPP2R5E, POU3F4, STIMATE, CYB5R1, FNDC3B, ARR3, FAIM, WDR4, MAGEA10, TBC1D19, GNG12, PPP1R10, LY6H, EEF1AKMT3, PSCA, MYBPC2, GYS1,
MGAT1, LTK, EXT1, C10orf95, TAX1BP3, H4C1, PLA2G15, ATP2A1, ARF4, ACTR8, STAT3, ITGA7, AMELY, NT5DC3, SLC2A8, IL13, LOC100507424, AACS, STOM, ENTREP1, SERTAD3, APPL2, AKR1B10, FBLN2, PDE8B,
TEX28, CELA2B, PSMD8, CCDC186, BPI, MYO3A, FLT4, VIPAS39, AGAP1, GNMT, SUMO3, CCDC15, DPEP3, USP11, RBMS1, VPS54, CD5L, LOC100129648, H4C11, AGPS, AKR1C3, PPP1CB, RSAD2, AMBP, EPHX2,
FBXL8, PSMF1, ZNF423, CDR2, TOM1L1, ARHGAP24, SP140L, APOC2, LRRC42, CLPTM1, FAM174B, NLGN3, DPF1, PDE11A, IL11, BFSP1, PIR, THNSL2, KCNMB1, H2BC17, ORC4, ING3, DBNDD1, LCN1, COL11A1,
PAK1, CTSL, GDE1, CPED1, FOXF1, H3-3B, CSH2, QPCTL, SSTR5, RAC1, ANKMY2, IGHMBP2, HTR1E, POMC, DYSF, APOD, RNASE6, PDLIM1, RBKS, VPS53, UBC, ME3, MAPK8IP1, LRP2BP, ZNRD2,
CYP26B1, SP1, ALOX12B, SLC35A2, EFNA5, KCNH2, ETV6, PCDHB3, GOLM1, TCFL5, HOXD10, LBH, GPX1, LAPTM4A, RIT1, SCGN, FARP2, SOHLH2, BHLHE40, LALBA, YIPF5, ADD1, BRAF, OPA3, CD8A,
GPR176, SNX7, CLTB, SERPINH1, TWSG1, AGGF1, PLXNA3, SOWAHC, SGCB, BAG4, SPRED2, MARK1, PENK, ETV2, NDN, PSG6, NTAQ1, CYREN, SCGB1A1, PRKAA1, PNPLA3, ITGAV, DPF3, API5, PXN,
MED17, CD300C, EPB41L2, FBXO3, LAMTOR3, CHPT1, NPY1R, SRGAP2, CCL2, DEGS1, FHIP2B, PSMD2, RAD52, LRFN3, MEPE, BMP4, MBL1P, NDFIP1, SCARB2, GHRH, CD177, ITIH2, LLGL2, TM9SF4, SLC17A4,
MBNL3, MAD1L1, CDKN1C, CAPNS1, FAM89B, RAC3, TNFSF18, GOLT1B, SCN3B, FHL2, TEX15, GDF2, MINDY2, PTPN14, CCL1, SEC13, MGST3, KIF5C, SLC38A12, DNAL4, TANC2, CKLF, PHLDA2, GIT2, KLF8,
PLS3, CDC42EP2, KIR3DS1, POGLUT2, GALNT7, FANCG, RRAD, ZNF536, CDH15, TRAK2, RCBTB2, LYRM2, LRRC41, PTPRK, FOXI1, TBL1Y, CCDC92, PPP1R26, ATF1, LPAR3, PRNP, HDAC5, TPM4, RYBP, SPDL1,
SLC31A2, PAFAH1B3, CRK, PRPF18, KLK6, KBTBD2, ZNF239, WDR83OS, GNAT2, SAV1, DMBT1, BCO1, DECR1, STAP2, RPS6KA3, ANKLE2, PHKG2, ALPK3, KRT6B, TMEM143, PPFIA1, SCRN1, FNBP1L, TMED10, PKN2,
RAB3GAP1, TLE1, ULBP2, PTGIR, TDP2, RAD51C, POU4F3, SEM1, FLJ22184, ACSL3, RBM48, CLBA1, ZFYVE9, MICAL1, SYN3, TBC1D2, MMACHC, LRRFIP2, ADCY6, PRSS53, XAB2, CAPRIN2, CDK5R2, CRHR2, MFAP4,
CHRM3, ETNK2, SLC10A2, RTN4, LRIG2, TREH, ZNF134, BTRC, UNC50, CMAS, G3BP2, PDGFRL, PPBPP2, EGLN1, KDM5B, YKT6, NELL1, IL13RA1, SLC26A2, GTF2F1, CDH20, CNOT3, LRP3, ANXA11, ITFG1,
PLEKHG3, ETV3, ALX1, LRRC3, CAMKV, PNMA1, INKA2, BET1, CRMP1, HSD17B3, SOCS5, UBFD1, TUBB6, OR1A1, FRMD8, GPX7, RNF14, DYNLRB1, TDO2, MBNL2, ADIPOR1, WFS1, STIP1, CFH, ABCA2,
SEC11A, CTTN, IFIT3, TFCP2, HOMER3, KLK15, IFNAR1, STX1A, DIP2C, AGMAT, S100A6, ITGB5, NCBP1, NEURL1, LMAN2L, NTAN1, ACP2, NPFF, TCEAL9, DCPH1, EIF4G2, NUDCD3, SPR, TSC22D2, ANXA1,
DFFB, FZD6, SERPINE2, MFAP3, ASAP2, GSTM5, CDH16, DDAH1, CCR3, PPP2R3B, RHOB, S100A1, STMN3, LHPP, PSG3, IGLV3-19, DSTN, TBKBP1, ADH6, XPO4, DIAPH3, C21orf91, DHX58, NBEA, C6,
TSPAN5, INPP5B, UBE2L3, IGLV4-60, ABHD8, CTNND1, AFF4, PAK6, H2AC18, HAP1, TTC39A, MARCO, PHB1, SLC4A2, DEFB1, PTK2, EYA1, ABCG2, WNT3, ODAD2, NRCAM, PRRG3, FBXL15, CMTM6, SLC68A1,
SIRT1, KCNJ10, ITM2B, CILP, DTX3, ATG10, SIRAL2, CLDND1, RNF43, PCDHGA9, SNF8, ERICH1, CREB1, GZMA, CRYBB3, PTPN21, CD46, RAB14, TFF3, TSPAN6, ITGA2, NR1H3, RAB13, UROD, NCAM1,
DPYSL4, YTHDF1, SMAD4, ASPA, CEP72, PMP22, ART4, ANXA2P2, NINL, B3GALT4, RAB1A, ACP5, ID1, EGFL7, ZER1, PGGT1B, BDKRB2, AQP9, MAGEL2, CERS6, PSD4, PAM, TMEM115, FOXE3, RPF1,
GNAQ, EGOT, SH2D1A, DRC11, C4BPA, SKP1, CHD5, SLC20A1, SYT5, KIF1B, KCNB1, NSDHL, RFPL3, PPIC, HOXD11, TMOD1, IL36R, CBX4, RORB, F7, NQO1, CNN3, DLGAP2, RNF141, ACTR3,
AGPAT3, VAMP5, ATP6V1G2, LAG3, STC1, RHOBTB3, BAAT, OLFML2A, TECTA, ABR, RASL12, PPP4C, SAR1A, GOLGB1, SERINC1, EML4, ALDH3A1, PODXL2, SDK2, FRAT2, CBX8, PAMR1, MAP3K6, KPNA1, SYNE3,
DCAF16, TNFSF13, RHOBTB2, BET1L, MPZ, DNMT3A, DDX51, CRTC3, CDH18, KANSL3, PSRC1, DUSP26, EPHB6, ZNF365, DHX9, SLC6A13, MARCHF6, SUOX, NMI, KCNK7, SPPL2B, ABO, TJP1, KCNJ6, PTGIS,
HSD17B4, IL11RA, HTR1B, RPN2, IGSF6, FNDC4, IPO8, ADAMTS7, EFNB1, NAPA, IL6ST, PLOD2, HRH1, PAGE1, ADAMTS6, PGAP3, PCDHGA3, FAM110D, PITPNM1, PDGFRB, ATP8B3, C11orf58, USP33, HGD, RRAGA,
EYA3, ITFG2, DNAJB6, TNFRSF8, MCFD2, TMCO1, MYO10, GNAI1, SFTPD, ADH5, SIRPB1, FAM106A, FERMT2, NPHP4, VPS4A, ADAM10, MYL3, ZNF205, CNMD, PICALM, CNNM1, SPIN1, STARD3, ELP5, MAPK11,
TRIP11, STX11, TAC3, PTBP3, MAGEA5P, RAB5C, THTPA, PKP4, ELF5, PCSK1N, ERLIN1, KLF15, CEP170B, WTAP, KCNQ1DN, CBX7, GPLD1, CTDSPL, SLC2A9, CCND1, SYT12, CHM, PACSIN3, SSH3, DCTN1,
TBC1D16, VPS41, TMEM53, ECT2, TLR2, NFE2L2, CLEC1A, ULK1, ATXN1, PGRMC1, URB1, ZNF74, NEK7, MARCKS, PAFAH1B1, IGF2BP2, CACNA1I, GABRQ, INSR, BCLAF1, ZNF335, SLITRK3, SNX6, CHIC2, LINC01558,
PSMD10, ADGRA2, MTNAP1, PELI2, SLC6A15, FBXO38, ZNF480, NUDT9, DTNB, ZIC1, PROP1, KDELR3, ADAM23, TSPAN15, SLC10A3, SLC6A8, ATP8B4, CRYZL1, TPBG, FANCF, PLSCR1, ENDOG, PRKAB1, CMKLR1, GJC2,
SART3, MED13, BEX3, COG5, NKX6-1, LONP2, JAM2, DYNC2H1, BMERB1, CBX2, NGRN, DUX4L8, TXNRD3, MAGEA12, IP6K2, SLC61A1, PERP, HEXB, UTP25, STAG3L1, FOSL1, NBAS, TOB2, STEAP1, ASPH,
FBXO2, ARCN1, MAN1B1, C1orf105, DSTNP2, SSTR4, ZFAND5, LPP, CHST11, MAMLD1, RAPGEF1, SGPL1, CC2D2B, EPPIN, ACTN4, RNF24, UMOD, CCDC68, ZNF148, CTSO, GULP1, XK, FZD1, RPLP1, OBSL1,
CRLF1, CPNE7, SYNGR1, EID1, CNKSR2, INS, GPS1, PPP2CB, TAS2R10, LY6G6C, MYO6, ELL, JPH2, CHML, CAMK1G, CANX, RIF1, PEX2, CD3D, CSF3R, HPSE2, SEPTIN8, TSPAN4, NR1D2, ARL8B,
HK1, SOX17, BRD4, S100A7, INPP1, TMEM62, GNAO1, CAMTA2, MYL6, ZNF473, CDC42BPB, PTPRS, GPX5, STRAP, ZDHHC7, SKAP2, HSPB3, RAB4A, ARL4A, RRAS, MOXD1, SEPTIN10, CYP2B7P, ECE2, ODR4,
MYH15, PLXNA1, AMOTL2, NEK4, NEU1, C8ORF60, MFSD12, TRBC2, SYT11, GJD2, SEMA3B, TCF7L2, PHC2, CAMSAP2, NACC2, GCK, HADHB, MCHR1, ZNF208, SEC22B, LYSET, PTCH1, FILIP1L, ARMCX6, CERT1,
NFE2, IGF2R, LAMP2, CARMIL1, MYOF, DHX35, RARRES1, IRS2, HOXA3, CABP2, RARG, MBL2, SPRING1, ZKSCAN4, CDADC1, SIN3B, S100A10, TM4SF1

Gene set: HL60
Human acute myeloid leukemia established from the peripheral blood of a 35-year-old woman with acute myeloid leukemia (AML FAB M2) in 1976. (BRENDA Tissue and Enzyme Source Ontology, BTO_0000738)
